Organism: Homo sapiens
Source: Harmonizome dataset PFOCR Pathway Figure Associations 2024
Set type: pathway
Association: protein-pathway associations extracted from figures in published literature
Measurement: association by literature curation

Genes (7):
EIF1AX, SOX18, SYBU, RPL3, SORD, ADAMDEC1, NBL1

Gene set: PMC11161882__F3
Differentially regulated pathways obtained from IPA analysis A (Pathway Figure Optical Character Recognition, )
Study: PMC11161882
Link: https://pfocr.wikipathways.org/figures/PMC11161882__F3.html
